Organism: Homo sapiens
Source: Enrichr library Jensen DISEASES
Set type: genes associated with a disease
Resource: http://diseases.jensenlab.org/

Genes (292):
AARS1, ABCA7, ACO2, ADAM10, AFG3L2, AIFM1, ALDH18A1, ALS2, AMPD2, ANG, ANO10, AP4B1, AP4E1, AP4M1, AP4S1, AP5Z1, APLP1, APOE, APP, APTX, AR, ARL6IP1, ASAH1, ASCC1, ATL1,
ATM, ATN1, ATP13A2, ATP2B3, ATP6AP2, ATP7A, ATXN1, ATXN10, ATXN2, ATXN3, ATXN7, B4GALNT1, BEAN1, BICD2, BSCL2, C19orf12, C9orf72, CACNA1A, CACNA1G, CCDC88C, CDK5, CHCHD10, CHCHD2, CHMP1A, CHMP2B,
CLN3, CLN5, CLN6, CLN8, CLP1, COASY, COQ2, COQ8A, COX6A1, CPT1C, CTSD, CTSF, CWF19L1, CYP2U1, CYP7B1, DAGLA, DCAF8, DCTN1, DDHD1, DDHD2, DHTKD1, DNAJB2, DNAJC13, DNAJC3, DNAJC5,
DNAJC6, DNM2, DPP6, DYNC1H1, ECHS1, EEF2, EGR2, EIF4G1, ELOVL4, ELOVL5, ELP1, ELP3, EMC1, ENTPD1, ERBB4, ERLIN2, EXOSC3, EXOSC8, FA2H, FBXO38, FBXO7, FGD4, FGF14, FGGY, FIG4,
FLVCR1, FOLR1, FTL, FUS, GAN, GARS1, GBA1, GBA2, GDAP1, GIGYF2, GJB1, GJC2, GNB4, GRID2, GRM1, GRN, HACE1, HARS1, HEXA, HEXB, HIP1, HK1, HNRNPA1, HSPB1, HSPB3,
HSPB8, HSPD1, HTRA2, HTT, IBA57, IGHMBP2, INF2, ITM2B, ITPR1, KARS1, KCNC3, KCND3, KCTD7, KIF1A, KIF1B, KIF1C, KIF5A, KLC2, LITAF, LMNA, LRRK2, LRSAM1, MAG, MAPT, MARS1,
MARS2, MATR3, MED25, MFN2, MFSD8, MORC2, MPZ, MT-ND1, MT-ND2, MTMR2, MTPAP, MTRFR, NAGLU, NALCN, NDRG1, NEFH, NGF, NIPA1, NOP56, NT5C2, OPA1, OPTN, PANK2, PARK7, PCLO,
PCNA, PDK3, PDYN, PFN1, PIK3R5, PINK1, PLA2G6, PLEKHG5, PLP1, PMP22, PMPCA, PNKP, PNPLA6, POLG, PPP2R2B, PPP5C, PPT1, PRDM12, PRICKLE2, PRKCG, PRKN, PRPS1, PRX, PSEN1, PSEN2,
RAB7A, RARS2, REEP1, REEP2, RETREG1, RTN2, RUBCN, SACS, SBF1, SBF2, SCN11A, SCYL1, SEPSECS, SERPINI1, SETX, SH3TC2, SIGMAR1, SIRT2, SLC12A1, SLC25A46, SLC33A1, SLC5A7, SLC6A3, SLC9A1, SMN1,
SMN2, SMPD1, SNCA, SNCAIP, SNX14, SOD1, SORL1, SPART, SPAST, SPG11, SPG21, SPG7, SPTBN2, SPTLC1, SQSTM1, STUB1, SURF1, SYNE1, SYNJ1, SYT14, TANGO2, TARDBP, TBK1, TBP, TDP1,
TDP2, TECPR2, TFG, TGM6, TMEM106B, TMEM230, TMEM240, TPP1, TREX1, TRIM2, TRIP4, TRPC3, TRPM7, TRPV4, TSEN2, TSEN34, TSEN54, TTBK2, TUBA4A, TWNK, TXN2, UBA1, UBQLN2, UCHL1, UNC80,
VAMP1, VAPB, VCP, VPS13A, VPS13C, VPS35, VPS37A, VPS53, VRK1, VWA3B, WASHC5, WDR45, WNK1, WWOX, YARS1, ZFYVE26, ZFYVE27

Gene list: Neurodegenerative disease
